GO term: RIG-I signaling pathway
Species: Mus musculus
Database: Gene Ontology annotations
Description: The series of molecular signals initiated by the binding ssRNA or dsRNA from another organism to the cytoplasmic pattern recognition receptor (PRR) RIG-1 (also known as DDX58). RIG-I detects RNA synthesized during viral replication or shed by non-viral pathogens, and triggers a signaling pathway to protect the host against infection, for example by inducing the expression of cytokines.
Identifier: GO:0039529
Synonyms: DDX58 signaling pathway; retinoic acid inducible gene I signaling pathway; RIG-I signalling pathway; RIG-I-like receptor (RLR) signaling pathway; RIG-like helicase signaling pathway; RIG-like receptor signaling pathway
Parent terms: is a cytoplasmic pattern recognition receptor signaling pathway
Aspect: biological process
Evidence codes: IEA electronic annotation; IGI genetic interaction; IMP mutant phenotype; ISO sequence orthology; ISS sequence or structural similarity

Genes annotated directly (8):
- Clpb (ClpB caseinolytic peptidase B): involved in, ISO
- Lsm14a (LSM14A mRNA processing body assembly factor): acts upstream of or within, IGI with Rigi PMID:22745163; IGI with Mavs PMID:22745163
- Mavs (mitochondrial antiviral signaling protein): acts upstream of or within, IGI with Lsm14a PMID:22745163
- Oas3 (2'-5' oligoadenylate synthetase 3): involved in, IEA; ISO
- Phb1 (prohibitin 1): involved in, IEA; ISO
- Phb2 (prohibitin 2): involved in, IEA; ISO
- Rigi (RNA sensor RIG-I): involved in, ISS; IEA; ISO
- Rnf135 (ring finger protein 135): involved in, IGI with UniProtKB:Q8IUD6 PMID:21147464; IMP PMID:21147464; IMP PMID:28469175; IEA; 1 more
